microRNA set: PLEKHA7
Species: Homo sapiens
Database: miEAA, NPInter mature

microRNAs (18):
- hsa-miR-1301-3p
- hsa-miR-144-3p
- hsa-miR-146a-3p
- hsa-miR-1911-3p
- hsa-miR-3192-5p
- hsa-miR-326
- hsa-miR-330-3p
- hsa-miR-409-3p
- hsa-miR-425-5p
- hsa-miR-4303
- hsa-miR-485-3p
- hsa-miR-520f-3p
- hsa-miR-548m
- hsa-miR-548n
- hsa-miR-548t-5p
- hsa-miR-561-3p
- hsa-miR-622
- hsa-miR-646
